microRNA set: Agrn
Species: Mus musculus
Database: miEAA, miRTarBase mature

microRNAs (9):
mmu-miR-466f-3p, mmu-miR-7073-3p, mmu-miR-466q, mmu-miR-6365, mmu-miR-340-5p, mmu-miR-34b-5p, mmu-miR-669c-3p, mmu-miR-467f, mmu-miR-544-5p
